Curated gene-disease associations, Comparative Toxicogenomics Database
Organism: Homo sapiens

Seckel syndrome 2: PCNT (PMID 18174396); RBBP8 (OMIM 606744)
Segawa syndrome, autosomal recessive: TH (PMID 8528210, 8817341)
Seminoma: ENTPD6 (PMID 21519793); FGFR3 (PMID 19855393); HRAS (PMID 19855393)
Senior Loken Syndrome: NPHP1 (OMIM 266900)
Senior-Loken Syndrome 5: IQCB1 (OMIM 609254)
Senior-Loken Syndrome 6: CEP290 (OMIM 610189)
Senior-Loken syndrome 4: NPHP4 (OMIM 606996)
Sensation Disorders: NLG-1 (PMID 20083577); PDYN (PMID 19200067)
Sensory ataxic neuropathy, dysarthria, and ophthalmoparesis: POLG (PMID 17923349); TWNK (OMIM 607459)
Serum Sickness: ALB (PMID 350256, 9380243)
Severe Combined Immunodeficiency with Microcephaly, Growth Retardation, and Sensitivity to Ionizing Radiation: NHEJ1 (OMIM 611291)
Severe Combined Immunodeficiency, Autosomal Recessive, T Cell Negative, B Cell Positive, NK Cell Positive: IL7R (OMIM 608971)
Severe Combined Immunodeficiency, Autosomal Recessive, T Cell-Negative, B Cell-Negative, NK Cell-Positive: RAG1 (OMIM 601457); RAG2 (OMIM 601457)
Severe Combined Immunodeficiency, Autosomal Recessive, T Cell-Negative, B Cell-Positive, NK Cell-Negative: JAK3 (OMIM 600802)
Severe Dengue: CLEC5A (PMID 18496526); MICB (PMID 22001756); PLCE1 (PMID 22001756)
Severe combined immunodeficiency due to adenosine deaminase deficiency: ADA (OMIM 102700)
Severe combined immunodeficiency with sensitivity to ionizing radiation: DCLRE1C (OMIM 602450)
Sexual Infantilism: CYP19A1 (PMID 8265607)
Shock: AVP (PMID 10570779); PTI (PMID 18263716)
Shock, Cardiogenic: EPO (PMID 19337937); SOD2 (PMID 21062213); PLAT (PMID 1430592)
Short QT Syndrome 1: KCNH2 (PMID 18724381, 29574456)
Short QT Syndrome 2: KCNQ1 (OMIM 609621)
Short QT Syndrome 3: KCNJ2 (OMIM 609622)
Short Stature, Idiopathic, Autosomal: GHR (OMIM 604271)
Short Stature, Idiopathic, X-Linked: SHOX (OMIM 300582)
Short chain Acyl CoA dehydrogenase deficiency: ACADS (OMIM 201470)
Short rib-polydactyly syndrome, Verma-Naumoff type: DYNC2H1 (OMIM 613091)
Shprintzen Golberg craniosynostosis: SKI (PMID 23023332)
Shwachman-Diamond Syndrome: DNAJC21 (OMIM 260400); SBDS (OMIM 260400); SRP54 (OMIM 260400)
Shy-Drager Syndrome: AVP (PMID 6850280)
Sialic Acid Storage Disease: GNE (OMIM 269921); SLC17A5 (OMIM 269920, 604369)
Sialorrhea: TAC1 (PMID 8938667)
Sick Building Syndrome: PNPLA6 (PMID 23418070)
Sick Sinus Syndrome 1, Autosomal Recessive: SCN5A (OMIM 608567)
Sick Sinus Syndrome 2, Autosomal Dominant: HCN4 (OMIM 163800)
Siderius X-linked mental retardation syndrome: PHF8 (OMIM 300263)
Signs and Symptoms: LRRK2 (PMID 31174552)
Signs and Symptoms, Respiratory: MUC5B (PMID 39009092); TOLLIP (PMID 39009092); TSLP (PMID 33836808)
Simpson-Golabi-Behmel Syndrome, Type 2: OFD1 (OMIM 300209)
Simpson-Golabi-Behmel syndrome: GPC3 (OMIM 312870); RETSAT (PMID 19139408)
